Gene list: card14
Organism: Homo sapiens
Source: Harmonizome dataset GeneRIF Biological Term Annotations
Set type: biological term
Association: gene-biological term associations from literature-supported statements describing functions of genes
Measurement: association by literature curation
caspase recruitment domain family, member 14. This gene encodes a caspase recruitment domain-containing protein that is a member of the membrane-associated guanylate kinase (MAGUK) family of proteins. Members of this protein family are scaffold proteins that are involved in a diverse array of cellular processes including cellular adhesion, signal transduction and cell polarity control. This protein has been shown to specifically interact with BCL10, a protein known to function as a positive regulator of cell apoptosis and NF-kappaB activation. Alternate splicing results in multiple transcript variants. [provided by RefSeq, Apr 2012] (NCBI Entrez Gene Database, 79092)

Genes (2):
CARD14 NFKB1
